Coxiella burnetii Dugway 5J108-111: curated Gene Ontology annotations
Source: UniProt-GOA
Evidence codes: ISS sequence or structural similarity

glycerol metabolic process (biological process, GO:0006071)
- glpK (Glycerol kinase): involved in, ISS

glycerol kinase activity (molecular function, GO:0004370)
- glpK: enables, ISS

protein homodimerization activity (molecular function, GO:0042803)
- hemF (Oxygen-dependent coproporphyrinogen-III oxidase): enables, ISS
